positive regulation of centrosome duplication (GO:0010825)
Homo sapiens, miEAA, GO Annotations indirect mature

microRNAs (67):
hsa-let-7a-5p, hsa-let-7b-5p, hsa-let-7c-5p, hsa-let-7d-5p, hsa-let-7e-5p, hsa-let-7f-5p, hsa-let-7g-5p, hsa-let-7i-5p, hsa-miR-1-3p, hsa-miR-1233-5p, hsa-miR-142-5p, hsa-miR-192-5p, hsa-miR-196a-5p, hsa-miR-199a-5p, hsa-miR-199b-5p, hsa-miR-20a-5p, hsa-miR-30c-1-3p, hsa-miR-30c-2-3p, hsa-miR-3156-5p, hsa-miR-3671, hsa-miR-4302, hsa-miR-4458, hsa-miR-4500, hsa-miR-4648, hsa-miR-4654,
hsa-miR-4769-5p, hsa-miR-548a-5p, hsa-miR-548aa, hsa-miR-548ab, hsa-miR-548ad-5p, hsa-miR-548ae-5p, hsa-miR-548ak, hsa-miR-548am-5p, hsa-miR-548ap-3p, hsa-miR-548ap-5p, hsa-miR-548aq-5p, hsa-miR-548ar-5p, hsa-miR-548as-3p, hsa-miR-548as-5p, hsa-miR-548at-3p, hsa-miR-548au-5p, hsa-miR-548av-5p, hsa-miR-548ay-3p, hsa-miR-548ay-5p, hsa-miR-548b-5p, hsa-miR-548bb-5p, hsa-miR-548c-5p, hsa-miR-548d-5p, hsa-miR-548h-5p, hsa-miR-548i,
hsa-miR-548j-5p, hsa-miR-548k, hsa-miR-548l, hsa-miR-548o-5p, hsa-miR-548t-3p, hsa-miR-548w, hsa-miR-548y, hsa-miR-559, hsa-miR-5590-3p, hsa-miR-5692a, hsa-miR-6731-5p, hsa-miR-6778-5p, hsa-miR-6788-5p, hsa-miR-6878-5p, hsa-miR-8054, hsa-miR-8085, hsa-miR-98-5p
